Cdx2 (caudal type homeobox 2) (part 1 of 5)
Mus musculus, TFLink, small- and large-scale evidence

Targets (15911):
Mien1, St6galnac1, Cd68, Zfp516, Mttp, Sdad1, Mid2, Rprm, C1qtnf1, Rfc3, Or12d12, Lrrc78, Adamts13, Tanc2, Mmut, Acot4, Slco2a1, Eya3, Izumo1, Oscar, Amot, Hlx, Pabpc1l, Gm10190, Rps9,
Ppm1l, Pgbd5, Cactin, Yrdc, Celf5, Mpnd, Adora2b, Fbxl13, Vmn2r92, Dact1, Palmd, Stxbp6, Phf12, Ccdc18, Rpl24, Pmvk, Adat2, Zfp708, Ankle2, Map3k19, Ctsq, Efhb, Utp15, Gm12728, Dhrs7b,
Slc26a3, Gm10663, Fam90a1b, Krtap16-1, Ccdc107, Adam32, Get3, Bcl2, Tcp11x2, Nsl1, Gdf1, Gabra6, Magea9, Abhd14a, 2900026A02Rik, Zgrf1, Plcd1, Med29, Tmem11, Nbeal2, Npr3, Acsl3, Zfp518b, Mmp7, Tlr1,
Luzp1, Ndst1, Ndufa13, Lrrc45, Gm19684, Tenm2, Hykk, Cdc6, 1700129C05Rik, Gpr155, Atad5, Eif4g1, Qpctl, Sertm2, Ccdc13, 2810408A11Rik, Dnaaf2, Ndc1, Slc38a2, Mdh1b, Meis3, Btg3, Cops4, Brme1, Wif1,
Adcy8, Fancd2, Tnfsf9, Dnajc3, Axdnd1, Trim17, Ackr4, Btaf1, Efhc1, Hspa1a, Zdhhc20, Vmn2r110, Tbc1d20, Nt5m, Or4c103, Vezt, Snx17, Ptrh1, Ccdc17, Pid1, Siah1a, Rspo3, Nemf, Cerkl, Dctn4,
Exoc5, Uqcrc1, Mpzl1, Mageb11, Mycl, Sap30bp, Rpl21, Sars1, Cgnl1, Teddm3, H2-M11, Susd4, Bcl2l2, Slc9a5, Afg2a, Slc25a38, Jak1, Oog2, Hcrtr2, Hipk1, Bank1, Psme3, Pes1, Serpini1, Eif3b,
Slc36a2, Itgae, Rnf7l, Socs4, Got1, Vmn1r209, Mafg, Prp2, Tpm3-rs7, Zfp160, Plcxd1, Fibin, Esrra, Klhl40, Cdk18, Ttyh1, Ripk3, Suox, Dcaf12l1, Oxr1, Pam, Hsf1, Secisbp2, Fbxw19, Duoxa2,
Ubxn2a, Vmn1r34, Raver1, Pla2r1, Mroh2b, Mettl26, Gabrr1, Zfp507, Unc5d, Dctd, Meak7, Naa15, Nupr1, Heph, 4930433I11Rik, Stx4a, Sgpl1, Gatc, Chit1, Gm10181, Myb, Slc31a1, Sptbn4, Mmp8, Hdgfl2,
Sap30, Wrap73, Fam131a, Acrbp, Hexim2, Mtpn, Slc16a5, Asb4, Dnah12, Tmem150b, Zfp597, Krt86, Ugt3a1, Acot6, Igfn1, Or2k2, Mbd4, Cfap263, Thoc2l, Git1, Zfp607b, Rflnb, Ces2h, Rabepk, Lipa,
Lzts2, Serac1, Hsd17b8, Rpp14, Hpcal1, Ighv2-4, Muc20, Rcbtb2, Tmem179, Spaca7, Tff3, Hk2, Cirbp, Naip5, Lax1, Tcim, Kcnab1, Csnk1g2, Gli3, Cyp2d26, Glrx2, Zbtb45, Smc1a, Plin2, Hc,
Dgkz, Il4i1, Acaca, Rmc1, Ano9, Gm9949, Mmadhc, H2ac22, Arhgef7, Dcakd, Pak3, Adgrd1, Tle4, Krtap6-2, Tbc1d22b, Fat2, Dapl1, Ranbp10, Drc11l, Epha1, Ppargc1a, Krtap7-1, Ubp1, Pilrb1, Emx1,
Sfswap, Dnaaf5, Efhd1, Gemin2, Ampd2, Timm8a1, Zfp668, Il22ra1, Tesk2, Timm23, Prnp, Cul7, Trpv5, Ppwd1, Dach1, Mtln, Atp6v1a, Slc3a1, Zfp820, Arhgap27, Csl, Ddx59, Elac2, Tas2r129, Uqcr10,
Crnkl1, Zzef1, Bub1b, Cox7a1, Dapk3, Epx, Npm3, Or3a1c, Pam16, Alpk2, Zer1, Or5an1c, Tjap1, Fcgr2b, Arhgef26, Psd4, Kit, Trav21-dv12, Raet1e, Wnt7b, Pbxip1, Sh2d4a, Alkal1, Ctnnd1, Ankrd1,
Pop7, Cic, Fkbp7, Tst, Nelfe, Kcnq3, Irf2bp1, Sec63, Bri3bp, Cryl1, Zfp397, Far2, Abcb1a, Or12d13, Shc2, Hs6st1, Or5b101, Myot, Erich5, Kbtbd7, Syne3, Abcc1, Rbbp7, Lcorl, Pitpnb,
Stam, Gcnt7, Gpr107, Mcm3ap, Hmga1, Traj53, Rnft1, Lrig3, Sdf4, Rgs5, Zfp180, Pde12, Lyrm7, Pramel12, Commd6, Huwe1, Dnaaf11, Fbxo45, Chm, Phykpl, Ciao1, Nagpa, Dusp6, Zfp518a, Acaa2,
Rwdd2b, Hmg20b, Atp1b1, Nedd4l, Rab11fip4, Myh8, Adam26b, Shc4, Nos1ap, Ubqln5, Gpr37, Tmprss5, Mageb5, Evi5, C1qtnf6, Slc5a3, Tek, Piwil2, Herc3, Lamtor4, Apool, Rgs17, Thsd1, Echdc1, CK137956,
Smtn, D930020B18Rik, Tmed7, Dclre1b, Tab3, Slc7a9, Zscan21, Limk2, Nopchap1, Spring1, Hint2, Nnt, Fbxo7, Isx, Agmo, Hapln1, Lrrc27, Serpind1, Scimp, Oxsr1, Fat4, Fgf23, Il11ra1, Trbv16, Strip2,
Relt, Tbc1d8b, Capzb, Lnpk, Gm9978, Pak1, Wipf1, Sort1, Dclre1a, Folr1, Tnni3k, Ptpru, Spint4, Mtg2, Susd2, Spint1, Yju2, Fam13a, Smim8, Mageb16, Rnf167, Bcl9, Btbd19, Ulk4, Or2l13,
Ro60, Zfp617, Dusp28, Agbl4, Hormad2, Hoxc5, Bcorl1, Ttc19, Mpdu1, Prl2c2, Ykt6, Acsf2, Krt24, Mtm1, Spdye4b, Srsf7, Snrpb, Vasp, Tmem44, Ddx3x, Actg1, Hectd1, Capn8, Trpm4, Polr1b,
Mthfs, Spo11, Dhrs9, Lhx1, Anxa10, Prdx3, Zfp398, Rsl1d1, Slc26a7, Igfbp5, Gm10384, Tdg, Hrh1, Spr, Pbdc1, Ano5, Vmn2r106, Or6n2, Rbm33, Gpc5, Ms4a6b, Pnlip, Ino80, Rnf138rt1, Pals1,
Anapc11, Scyl3, Prkab1, Polr1a, Uri1, Gm4841, Kcnq1, Stam2, Kcnk1, Nln, Cnot2, Galnt3, Dyrk3, Slc25a36, Lnx1, Bola1, Ubr3, Tgfb1i1, Klhl2, Entpd6, Gss, Aloxe3, Gtf2h3, Npy, Ttc3,
Rexo4, Osr2, Commd8, Ifi205, Rdh19, Zfp609, Igkv4-81, Pxmp2, Tmem131, Coq7, A230072I06Rik, Dnm1, Dap3, Kdm5c, Pgpep1l, Atad3a, A630010A05Rik, Il17f, Calm3, Rnf169, Or7e175, Emb, Bmal1, Noc4l, Cbfa2t2,
Emilin2, Cul4b, Trip10, Arhgef38, Or5w16, Zbtb48, Nts, Ryr1, D130052B06Rik, Sack1b, Psma3, Vars2, Rrm1, Klf12, Frat2, Sanbr, Mtg1, Hmgb1, Hsd11b1, Cenpl, Smr2, Dph2, Nans, Ccdc9b, Nhsl2,
Ptdss1, Rbmxl1, Srp9, Septin5, Ahrr, Dnajc27, Eaf1, Tas2r124, Ssu2, Edar, Ppp1r15b, Exoc1, Ca8, Mroh4, Peg12, Uvssa, Kdf1, Ces3a, Dclk1, Bcas2, Nt5c2, Dusp26, Arhgap19, Eif2ak4, Golph3,
4930564D02Rik, Cope, Pcdh10, Irak2, Cyp4f17, Disp1, Dnai3, Smarca5, Rwdd1, Prl7b1, Tsn, Il36rn, Krt87, Creb5, Calhm6, Pgap2, A930002H24Rik, Hoxb2, Tmem45b, Gtf3c5, Plec, Selenot, Pcdha2, Vps35, Rara,
Kat14, Fbxo22, Ccdc202, Tnfsf18, Lipm, E130208F15Rik, Aldoc, Speer4d, Gm9961, Actn4, Rbfa, Chrm1, Garin4, H1f6, Hcn4, Zbed6, Ift25, Slf2, Fbxl6, Slx4ip, Zfp692, Smap1, Rab38, Spaar, Or5m3,
Rps27, Grin2b, Sptlc3, Tor1aip2, Ncln, Selenom, Arl4c, Or4z4, Tpmt, Atp6ap1, Pou3f3, Clcn2, Slc26a5, Kin, Mycn, Ndufa9, Gtpbp1, Cfap52, Msra, Fam227b, Rab3ip, Ccdc137, Acot10, Eeig1, Aicda,
Lmbrd1, Smbd1, Cpsf1, Exosc10, Taok3, Sbk3, Trpd52l3, Csnk1g1, AU018091, Exoc3, Zfp639, Tmprss15, Pigl, Rplp2, Ints13, Plcg1, Tmem252, Nelfb, Fbxl14, Mnx1, Muc21, Tbl3, Itprip, Lmf2, Vmn2r4,
Nbr1, Or6e1, Itgad, AU015836, Gnl3l, Stra6, Dock6, Otulin, Recql, Fam234b, Nit1, Tas2r140, Hspa9, Ero1a, Ntn3, Krt19, Fpr-rs4, Setd7, Acot12, Nol9, Eml6, Fyttd1, Casd1, Adcyap1, Pabpc2,
Atg14, Plcb1, Sh3d19, Ctss, Herc4, Gpa33, Sytl3, Gm12830, Bag5, Vwa5b1, Fam3c, Il13ra1, Chmp1a, Egf, Smpdl3b, Btg2, Adipor1, Slc25a13, Cdo1, Vmn1r193, Cpne1, Adgre4, Celsr3, Dpp3, Lrch1,
Pou3f4, Slco1c1, Klra9, Slc22a2, Nsf, Lrrc40, Tmem120b, Crygf, Or8g17, Gxylt1, Ighv1-18, Med17, Slc20a1, Kcnq5, Ntf3, Yy1, Or1j16, Cdk5rap1, Med31, Arl5c, Abca12, D930048N14Rik, Cacna1b, Msc, Ugt3a2,
Golga3, Slc22a29, Deup1, Tm9sf4, Ap3s1, Nxph4, Or6f2, Or4p22, Atp11a, Fbxw7, Rbbp9, Impg2, Chek2, Syt13, Cdc25b, Zfp987, Farsa, Pgam2, Knstrn, Idua, Stx18, Tbx4, Ppil6, Nipsnap1, Klhdc9,
Cenpe, Pdap1, Haghl, Erich4, Slc5a7, Hrh2, Pvalb, Npy1r, Flywch1, Ppp5c, Rnase1, Plaat3, Ca4, Lypd11, Pon2, Chd2, Ctcf, Col28a1, Ticam2, Rnf111, Or1o11, Daglb, Eif2b2, Tas2r120, Ube2j1,
Tmem163, Gm15217, Nop16, Galnt9, Fzd9, Vrk2, Spata31f3, A2ml1, Sec61a1, Zyg11a, Pax3, Shank2, Mroh2a, Gsdmd, Agps, Pde4a, Zfp729a, Cers1, Pde4dip, H2-Q4, Sfxn3, B230217C12Rik, Pak5, Isoc2a, Arhgef5,
Gnai1, Cep85, Ccdc57, Ska3, Mrps24, Ccdc182, Blvra, Vmn1r65, Wbp4, Spata31e2, Tmem144, Pwwp3b, Fiz1, Gypa, Fyb2, F2rl2, Erlec1, Cklf, Rhoq, Trim24, Caap1, Fbxl7, Apol9a, Hdx, Vac14,
Slc46a1, Stk39, Asb6, Olig1, Nme3, Map2k7, Tnks, Klra5, Cyp2f2, Palld, Pgap1, Qrsl1, Vps36, Tmem14a, Haus3, Trnau1ap, Prame62, Pik3c2g, Trim30a, Foxd4, Ifi204, Pdzrn4, Tlr5, Ankrd48, Add3,
Dlgap4, Rimklb, Clstn2, Dnajc21, Riox1, Gm3558, Mfn1, Ube2s, Plxnd1, Notum, Atp6v1d, Cops6, C8b, Tmem185a, Tmcc3, Frmpd1, Cldn18, Defb8, Arhgap29, Sdhb, Snrpg, Tpr, Etv5, Mei1, Ndufv3,
Slc35e2, Skint1, Hand1, Fmn2, Trbv31, Agbl2, Pcyt1a, Igsf9, Pomgnt2, Cox18, Zfp236, Fbxl20, Tmc2, Psmd13, Faap20, Rims3, Tspan18, Gucy2g, Nkx6-2, Or52e5, Lgr4, Fermt2, Fam13b, Sox11, Kmt5b,
Kcnh1, Trgc2, Rars2, Ift81, Ccdc7b, Ccl6, Mrrf, Phf2, Adhfe1, Zfp61, Fa2h, Pkn1, Hdac10, Dbf4, Gm17387, Gm8257, Kctd2, Zfp944, Sema3b, Aifm1, Or5ak22, Manbal, Edem3, Taf10, Akr1cl,
Spp2, Fam221b, Trib2, Jmjd1c, Spag6, Rpl22, Cnot10, Plekho2, Sidt2, Nlrp4f, Kcnc2, Nfasc, Wars2, Lhfpl5, BC051019, Decr1, Zfp871, Ccdc134, Zfp958, Zfand6, Cdan1, Lbp, Zc2hc1a, Phtf2, Or6c8,
Or12j2, Apoe, H2bc4, Ark2n, Macrod1, Katnb1, Col4a5, Anks6, Glrx3, Sf3b1, Zdhhc19, Krtap4-21, Casp8, Wdcp, Gamt, Snx4, Ifitm7, Parm1, Lag3, Vmn1r168, Srgap2, Cdk14, Ahdc1, Grid1, Carf,
Camk1, U90926, Vps33b, Dock7, Pdcd1lg2, Ecsit, Rhox11, Dnajc8, Rubcn, Ccl25, Cmklr1, Rpe, Vmn1r82, Zc3hc1, Mvb12b, Steap2, Psmd10, Stra8, Snta1, Ppargc1b, Bcl10, Elac1, Klk7, Dnaja1, Gstk1,
Use1, Gadd45gip1, Ercc6l2, Sh2d1b2, Or13j1, Gphn, Slc5a4a, H1f1, Proser2, Zc3h3, Sema4d, Wap, Mapkapk3, Boll, Ube2u, Uchl1, Primpol, Ttbk2, Atg4c, Pcdh20, Nmnat2, Usp30, C6, Uqcr11, Tsen54,
Ogt, Fcgr4, Psmb9, Vps13d, Lrrc8b, Spesp1, Grk4, Or2aj6, A730049H05Rik, Tcerg1, Ahi1, Bag1, Creg1, Sult1c1, Atp12a, Gabra1, Spty2d1, Fmnl1, Lpar3, Ccdc157, H2-T24, Amhr2, Flt4, Tbc1d17, Rrp12,
Or2aj5, Hoxd13, Dnai1, Slc4a10, Sh3rf2, Vat1l, Aldob, Pdhb, Col2a1, Cbx7, Ago2, Pom121l2, Sh2d4b, Catspere2, Zfyve1, Ermp1, Stau1, Polr2h, Hemk2, Psme3ip1, Ube2e1, Krt7, Nup188, Ms4a4d, Zkscan3,
Atp5f1e, Tunar, Reg4, Prima1, Yjefn3, Znfx1, Psmc2, Capn3, Snx33, Sfrp1, Or10d1, Or5ac15, Cox4i1, Agpat1, Gm21293, Vmn2r28, Or5d40, Mtmr6, Clec2i, Mcc, Taf5l, Gbp11, Ier5l, Ccdc80, Arap1,
Hoxc6, Chchd6, Lin52, Ptprd, Cdc42se2, Pla2g4d, Grm5, Fdx1, Gm21992, Tmed2, H2ac13, Epb41l2, Cldn34c1, Dnpep, Pitpnm1, Shh, Ark2c, Tmem179b, Tc2n, Lgalsl, Pdgfc, Wwc1, Grtp1, Tubb3, Ccdc86,
Pla2g4c, Errfi1, Ighv1-67, Or5an11, Pomt1, Rpl18, Nfkb2, Zfp869, Tbc1d23, Ercc1, Olfml2b, Mapk8ip2, Aggf1, Rpl23, Mphosph9, Mcub, Mtx2, Bop1, Degs1, Prss1l, Mylip, Zbtb49, Wls, H2-Ab1, Cep135,
Ighv8-5, 9530068E07Rik, Mus81, Mtrf1, Nlrp5, Zfp580, Dpyd, Or13a17, Trabd2b, Mettl28, Scnn1b, Btf3, Sult1c2, Cpa6, Upf3b, Clba1, Nudt6, Pnpla6, Stk38l, Mphosph6, Dmtf1l, Cse1l, Cacna1h, Zbtb17, Slc6a15,
Fbh1, Oxct1, Krtap13, Hrnr, Tdo2, Glt28d2, Actn2, Prkcd, Prss54, Rprd1a, Mex3b, Psma4, Zfp212, Gm17079, Klhl7, Klk5, Syt17, Rbm38, Hoxb6, Adam17, 1810024B03Rik, Rab5c, Aqp12, Calml3, Gsdmc2,
Zfp950, Lgr5, Rnps1, Saxo6, Tfam, Snrnp35, Ggnbp2, Castor1, H2bc12, Kctd6, Rap1b, Cfap20, Rnf180, Pigm, Naa38, Mapk12, Tmem8b, Zfp697, Rab27b, Cyrib, Agap2, Strn3, Tyw3, Or1e19, Pmfbp1,
Lrrc69, Jmjd8, B4galnt1, 1700049E17Rik2, Krtap15-1, Elf1, Grik3, Bicra, Adh6b, Lima1, Pikfyve, Spata9, Naxe, Adra1a, Apoo, Pycr1, Tagap1, Erbb2, Ankra2, Lrig2, Rab15, Slc1a2, Ffar4, Adck5, Krtcap3,
Armc5, Lsm8, Lrrc74b, Ctla2b, F7, Apela, Dnase2a, Slc22a1, Rassf9, Trim16, Or8j3c, Cyp27a1, Tmem170, Akr1e1, Psma7, Pfpl, Atp5mj, Exoc1l, Dysf, Ptbp3, Vps37a, Parp10, Fbxl16, Trem1, Nfatc2,
Ankrd35, Slc39a1, Cd160, Dedd, Gcsam, Ankrd12, B9d1, Reep4, Slc35d2, Flrt2, Pstk, Ifnl2, P2ry1, Sgcb, Rem2, Rpsa, Pla2g2e, Irx2, Cwc27, Ppp4r2, Vdr, Kcna4, Sema4f, Rbm27, Hook3,
Dpm3, 1700109H08Rik, Serf2, Zdhhc14, Mtmr12, Sun2, Erc1, Gm5431, Tesmin, Prkcsh, Pced1a, Mex3c, Thra, Rab29, Igkv8-21, Apol7e, Klf4, Il25, Glrb, Hddc2, Gm21411, Rasal1, Gip, Mpz, Brd4,
Coq10b, Ipo8, Clec5a, Arl1, Afap1l2, Bag4, Glis3, Rab13, Usp54, Traj28, Ndrg1, Rbm28, Dap, Depdc1a, Per3, Dnase1, Tac4, Trim31, Mroh5, Pnrc1, Pnpla2, Kdm4a, Cdh2, Kif11, Kcnj3,
Moxd2, Npas2, Gsta5, Thap12, Prim2, Igbp1, Dnajb2, Sephs2, Acp1, Fbxw15, Spock1, Gm10563, Zfp868, Acap3, Atosa, Atp6v1f, Cdc27, Scube1, Rxrg, Tatdn1, Polr1h, Mrpl52, Or8b40, Pcyt2, Ift22,
H2-M10.5, Hdac6, Col6a1, Cenpx, Glipr1l2, Cert1, Nudt7, Prdm14, Zpbp2, Mpc1, Kcne3, Mtpap, Sspo, Bin1, Slc35e3, Irak4, A930033H14Rik, Phax, Pcbp2, Lrrn1, Slc2a9, Rmdn3, Map2k4, Wdr45, Lrrc59,
Mroh6, Tas2r114, Tcaf1, Adad1, Spry2, Serpinb3b, Impdh1, Klrg1, Hrg, Ssx2ip, Elf4, Agtr1b, Alpl, 1110004F10Rik, Rab7b, Cstb, Spata31, Plppr3, Hoxc10, Lgals4, Micall2, Rnf10, Desi2, Aar2, Krtap20-20,
Rabac1, Cryaa, Exosc1, Susd5, Pacrgl, Gins1, Mrps25, Tbc1d8, Gdpd4, Atosb, Usp4, Rpgr, Cdc26, Gm10717, Sp3, Ociad1, Mospd2, Gm14412, Pwwp4a, Kcna10, Mydgf, Tlr3, Zbtb4, Trav18, Stat5b,
Zfp346, Ulk2, Elovl4, Usp8, Nfx1, Caprin1, Or14j7, Rhpn2, Dph1, Ccdc61, Gch1, Scd1, Hrk, Shld1, Imp4, Dync2h1, Six4, Efemp1, Arl9, Ndufs7, Ypel3, Kalrn, Tmem35b, Stag2, Dynlt2b,
Ampd3, Atp5mc2, Med12, Uhrf1, Prr3, Ighv5-8, Slc7a3, Zfp395, Ier3ip1, Papolg, 1700013D24Rik, Rps6, Slc35f1, Cdh1, Ankrd13b, Nqo1, Tubg1, Efnb2, H2ap, 1700064H15Rik, Sipa1, Zmiz1, Pabpc1, Zfp429, Marchf11,
Vps4a, Epc1, Uck2, Jhy, Akap9, Zfyve21, Cyp19a1, Slc17a4, Psme4, Zdhhc18, Psmc1, Pdk1, Pmch, Nrde2, Nf1, Chrna4, Calcoco1, Casp6, Nktr, Zfp87, Elovl2, Cib4, F2r, Heatr5a, Inpp5d,
Flvcr2, Ighv6-6, Zdhhc3, Psma8, Phf20, Mrps33, Dnaaf10, Kank3, Cdr2l, Zcchc24, Ctnna1, Zfp189, Cyfip2, Psmc3ip, Nudt19, Hipk2, Gm3138, Snai1, Pdcl2, Mccc2, Poli, Vmn1r219, Gm28036, Enoph1, Tdpoz4,
Nsd1, Asf1b, Zfp1010, Stx6, Selenbp2, Nags, Cndp1, Dnajb13, Dipk1c, Surf4, Pex12, Zw10, Gmpr, Kcnip4, Cfdp1, Skic2, Ell3, Hes7, Sdccag8, Recql4, Slc17a5, Prickle3, Ccnj, Atp5f1d, Chst4,
Bcl2l15, Srrm4, Polq, Gorasp1, Hivep1, Or4p8, Jag2, D17H6S53E, Slc35f5, Dnajc22, Eif2s3x, Cxcl5, Cfp, Gtf2f1, Cdh8, Nexn, Rpl36a, Tesl1, Hectd2, Or4g17, Sri, Trim27, Ccdc92, Nid1, Tmcc2,
Ubr1, Heyl, Tmem63b, Fhod3, Araf, Spaca7b, Gm28557, Unc50, Zscan2, Cpsf4, Clcc1, Asf1a, Six1, Nom1, Hras, Hhat, Agap3, Plk5, Snap23, Fbxo16, Hfm1, Kif17, Mboat7, Gpbp1, Vill,
Gm3476, Zdhhc9, Ptpn22, Ccdc146, Slc4a8, Shq1, Ca1, Or8g21, Drg1, Spaca1, Kat8, Or2t49, Gramd1b, Slc35a5, Men1, Ank, Mtus1, Etnppl, Acot7, Prkag3, Zfp513, Cdk5rap3, Thap11, Map4, Pyurf,
Dgcr2, Bcl2l12, Inppl1, Enam, Golgb1, Fam124a, Fgf22, Smim31, Hdlbp, Plscr2, A730071L15Rik, Serinc3, Atp6v1c1, Mcm3, Iqgap3, Map3k11, Zfp999, Rapgef2, Yme1l1, Papss2, Fam120b, Rnf213, Sin3b, Gm20390, Syf2,
Foxn4, Or4n5, Lrguk, Il1rl2, Nrp2, Scml2, Or5p1, Gm49486, Oxsm, Or4d10, Znhit6, Zfp1, S100g, Prdm11, Mns1, Hpd, Or5j1, Amy2a1, Pcgf3, Galnt6, Stk17b, Trmt5, Mccc1, Cstf2t, Ermn,
Triap1, Trdn, Crls1, Pmm1, Hpgds, Chaf1a, Ttc6, Exosc4, Nlrp4a, Calu, Dnlz, Liat1, Ift54, Emc2, Usf1, Inpp5e, Trp53inp2, Clec4b1, Bacc1, Lrat, Dhtkd1, Tmc5, Actl6b, Adamts3, Hivep3,
Aph1b, Nat8f4, Pdx1, Xkr6, Elmod3, Phf1, Ehbp1l1, Ccpg1, Bmper, Kif22, Gm11175, Leap2, Ar, Tmem167, Ndufb7, Mastl, Stxbp1, Chd7, Bub3, Cep162, Cd55b, Armc7, Tinag, Or10ak13, Acer3,
Mmgt1, Gm17349, Smim10l1, Mlycd, Zcchc14, Rbis, Ptgr2, Gm10959, Jakmip3, Slc35a4, Acp5, Ubr2, Neu3, Actn1, Gckr, Tango2, Emc8, Aldoa, Foxj3, Zfp35, Gsto1, Helb, Npat, Mcl1, Rpl10a,
Wdr1, Dtd1, Tmem151a, Cst9, Cyp46a1, Nlgn2, Nudcd3, Dnajc7, Kcnk10, Kyat1, Rnf130, Srrm2, Tubgcp2, Abhd17a, Cyp2a4, Dnajb1, Trpm8, Vps25, Clec2e, Ube2b, Spz1, Parl, Atxn1, Pabir2, Pygb,
Prss42, Micu2, Nek11, Ramp1, Grhl1, Galr1, Hbs1l, Atm, Or5as1, Agmat, Cfap157, Cab39l, Txndc11, St3gal2, Ikbke, Zfp248, Ccar1, Krt23, Zfp715, Dcstamp, Rps14, Cox6a1, Speer4e2, Tpp2, Enkur,
Ppp1r14a, Ctnna2, Coa3, Irf9, Map3k15, Grid2ip, Zbtb24, Eif2ak3, Tyw2, Mipol1, Prss35, Dcaf11, Tmf1, Nipsnap2, Klb, Lelp1, Fxyd5, Xntrpc, Nucleolin, Abca8a, Zfp7, Stambpl1, Mapk4, Prox1, Man2b2,
Apex2, Chrnb3, Mpv17, Slc8b1, Bbs4, Dnah11, Pcolce, Gm21974, Kctd18, H2az2, Fmo2, Coro6, Cxcl13, Or5b99, Rgs14, Fshr, Rdh16f1, Sult2a3, Prr11, Qsox1, Marchf1, Bcl2a1c, Noc2l, Epb41l3, Htr1f,
Themis3, Cnpy1, Cnmd, Mkrn1, Krt83, B4galnt4, Smim20, Adgrb3, Usp40, Mrps21, Pgghg, Septin6, Cnga1, Zfp672, Trpc7, Nisch, Hpdl, Exo5, Rpl38, Pithd1, Tmem18, Tmub1, Hspa13, Lpcat3, Eme1,
Atad2, Psenen, Mettl3, Or4c119, Yars1, Cpn2, Tmem39b, Ap3s2, Fgd1, Adgrg6, Crk, Pex3, Cartpt, Triqk, Dhx15, Musk, Ints6l, Fbxo24, Mcts2, Tacc2, Sftpb, Btnl2, Sypl2, App, Nrarp,
Ell, Lepr, Osr1, Dscaml1, Psma2, Atp10b, Duoxa1, Spmip9, B430203G13Rik, Lum, Rpl37, Gid4, Wdr19, Vmn1r177, Med19, Pik3r3, Pon3, Hdac1, Serpinb1b, Acsl1, Stk24, Phf21a, Nhlrc3, Lrrc51, Zfp541,
Ston2, Ccdc68, Tll2, Bcl2l10, Vmn2r69, Gm20458, Nop10, F13b, Stxbp2, Mab21l4, Dnajc24, Stap1, B130006D01Rik, Slmap, Bpifc, Gm42791, Abhd6, Insig1, Pdzk1, Syt7, Map1lc3b, Tgtp2, Pogz, Bcl2l1, Dennd2d,
Bpifb5, Olfm1, Rundc1, 2810021J22Rik, Prss3l, Phf6, Vstm2a, Csnk2a2, Lrp4, Slc33a1, Vmn1r173, Top1, Qng1, Relch, Wnt3, Lancl2, Tmem200a, Ryk, Plekhf2, 2310061I04Rik, Slc22a21, Btbd1, Zfp748, Slc3a2, Naf1,
Nubpl, Epn2, Cacnb2, Dhrs4, Pcdhga7, Cfap126, Gm10267, Irgm2, Nrk, Usp27x, Or8g35, Strn4, Syce2, Rap1gap, Dus4l, Wdr90, Polb, Hp1bp3, Cass4, Gns, Rp1l1, Rad54l2, Cdk16, Dock2, C2cd4c,
Rab1b, Zfp111, Fbxw8, Pkd2l1, Zdhhc17, Dhdds, Veph1, Ttc24, Cldn19, Phf14, Hmx2, Or14j1, Cog8, Zfp454, Hs2st1, Prrg1, Fam161b, Rfc4, Fem1al, Tent5d, Cyhr1, Myo1h, Tfpt, Map2k5, Cxcr1,
Tbc1d2, Drd3, Plekhg6, Rab3a, Cxadr, Tmem220, Rps21, Xkrx, Lyzl4, Cyp2j13, Ppp1r12a, Il6st, Or10h28, Rsrc1, Rab3d, Sema4b, Wdr45b, Cpt2, Oprm1, Rest, Crisp1, Sec23b, Ctsw, Tardbp, Neurl4,
Zfp64, Elavl4, Prrt4, Ghitm, Col1a2, Zic4, Vps72, Tspan14, Or5m13, Iqank1, Cdc34b, Ces2a, Crybg3, Aimp2, Sirt2, Tmem72, Slc22a28, Sec61g, 4930583I09Rik, Fbp2, Cltc, Lrrn2, Snx24, Slc9d1, C1galt1,
Tinagl1, Cct8l1, Slain2, 1700012B07Rik, 1700123K08Rik, Ube2q2l, Iglv3, A630001G21Rik, Bok, Opn5, Fbxo30, Faf2, Ttc23l, Epha3, Arel1, Pacrg, Or2a57, Snrpd3, Bckdk, Rnf217, Sec31a, Or4a66, Utp3, Kng2, Met,
Ttc12, Nlrc5, Ralgapa1, Vmn1r4, Ndufaf8, Ccdc7a, Klf11, Metrnl, Gm49342, Esd, Snrnp40, Gsap, Crkl, Atxn3, Gucy1a1, Mad1l1, Kif2a, Klhl6, Zfp114, Mlf2, Tmed10, Gm7247, Speg, Tfr2, Rec8,
Polr3g, Otor, Chtop, Glycam1, Rpusd2, Mob1a, Mdm2, Pde8a, Plek, Esyt2, Ints8, Sbk1, Oc90, Epm2a, Slc25a17, Stmn1, Gsto2, Cdh22, Cyb5rl, Tm7sf2, Apol6, Plac1, Igfbp7, Sgtb, Umodl1,
Lratd2, Aldoart2, Cebpa, Mios, Klk1b11, Rbpms, Pdcl3, Syt6, Adtrp, Wfdc10, Spef1, Copa, Smim14, Mettl21c, Pmis2, Sostdc1, Spry4, Nmnat1, Gm8180, Abl2, Lmo2, Ntmt2, Tanc1, Gm12185, Igdcc3,
Egfr, Yipf6, Mogat2, Coa6, Lonrf1, Gm14569, Chp2, Fjx1, Csdc2, Gdf3, Rsbn1, Anxa11, Wwp2, Psmd2, Xylt1, Pnliprp2, Lactb2, Cisd1, Ear14, Stimate, Card19, Hsbp1, Zfp768, Rpain, Sumo3,
Ndufb3, Clmn, Zfp788, Sez6l, Cdca4, Zscan4f, Srd5a1, Casp16, Or12j4, Grm8, Arhgdig, Phactr3, Tsacc, Msantd5f6, Pafah1b3, Tsga13, Ovol1, Gatad2a, Zc3h11a, Llgl1, Tatdn2, Omg, Dst, Kcnj16, Etl4,
Adam28, Rnf183, Tmem132c, Larp6, Zbtb18, Nmbr, Dtnbp1, Slc7a1, Coq5, Tceal9, Rtraf, Arl2, Mis12, Agpat5, Gla, Pus7l, Ppp1r14d, Mesd, Havcr1, Xrcc5, Myo5b, Diablo, Tnrc6c, Pidd1, Neto1,
Mctp1, Agfg1, Tsfm, Ccdc190, Extl2, Aqr, Zfp69, Tbc1d9, Cul2, Selenoo, Otud7a, Or6p1, Mef2c, Fdps, Os9, Efhc2, H2-M3, Prodh2, Nanp, Chsy3, Pramel3a, Dmd, Prss3b, Got1l1, Gm10113,
Ano2, Or4q3, Tm4sf1, Gls2, Fam3b, Mageb3, Dynlrb1, Ggps1, Ly6g2, Lrrc52, Tmem225, Dnajb9, Ubtd2, Or5d16, Wnt7a, Dll3, Galnt11, Pgls, Cep164, Bcl2l11, Tesc, Uimc1, Atl1, Gmppb, Nek6,
Trpv6, Tmeff1, Crisp2, Trim23, Lypd6b, Snph, Cd109, Ms4a8a, Zfp36, Shank1, Ube2ql1, Oacyl, Sel1l3, Ginm1, Cdc34, Rps19bp1, Mvk, Rps26, Nlrc4, Mpp7, S1pr3, Pcdhb16, Hibch, Brap, Abcb8,
Ankub1, Lrrc63, Dalrd3, Ntpcr, Rasa3, Trpm6, Fbxl9, Rufy2, Cpne9, Or10al5, Cd300e, Pacs1, Slc41a1, B3gnt2, Apcdd1, Tmx2, Dnase1l3, Mrpl42, Clic5, Hmbox1, Dact2, Armh3, Zfp28, Hagh, Rnf208,
Eif3d, Sult1d1, Pik3ip1, Or13p10, 4933427D14Rik, Aspdh, Slc16a9, Pigq, Dnah1, Dpy19l1, Spinkl, Kbtbd4, A930003A15Rik, Cyp11a1, Slc10a3, Slc7a12, Atp6v0a4, Eftud2, Ccdc59, Hace1, Creb3l3, Insl5, Tacr1, Hs3st1, Defb38,
Gucd1, Tmod2, Npsr1, Gm9776, Mapk10, Enpp6, Zswim5, Ywhae, Gtf3c4, Gm43552, Gnas, Mrpl49, Pnkd, Or5b111, Mroh8, Gm4792, Aplp2, Ndufv1, Polr3a, Ccdc91, Gmip, Cyp4x1, Adamtsl4, Usp17le, Col19a1,
Atp2a2, Scrt1, Zswim8, Cacnb4, Or10v9, Arhgef17, Mapk9, Angptl2, Adgrf5, Lrrc71, H2-M9, Foxi1, Clk2, Mrpl28, Lcmt2, Serinc2, Pyroxd1, Ptchd4, Ankrd13a, Ybx2, Cdk20, Or4f52, Or2t47, Gls, Qki,
Gpx2, Mbtps2, Gdap1, Phc3, Rrm2, Or51e2, Taok1, Qser1, C1s2, Ifng, Gpr176, Cdip1, Ecscr, Them7, Sult2b1, Myl10, D130043K22Rik, Cetn2, Scara3, Stc1, Clec2d, Trafd1, Arhgap6, Ccdc159, Itih5,
Acbd3, Kif2b, Smad3, Slc9a9, Rnls, Jcad, Fbln2, Jtb, Tmem265, Tada2a, Cntnap5b, Arhgef40, Rdh7, Zfp423, Or10v1, Rhov, Or4k51, Fosb, Ccdc178, Naa40, Tiparp, Coq9, Usp17la, Ip6k3, Trappc3l,
Rnf215, Med20, Plcg2, Itk, Cdkn1c, Synj1, Acoxl, 2510039O18Rik, C8g, Slc25a26, Ambra1, Insc, Wscd1, Wnk3, Chordc1, Defb26, Meiob, Or6c213, Fam222a, Sp8, Slc4a7, Scamp1, Ier5, Sp140l2, Dusp18,
Brinp2, Papss1, Pglyrp3, Rplp0, Syn2, Oma1, Eif2s2, Anxa2r2, Bcl9l, Maea, Zfp420, Zscan12, Anp32b, Rhoh, H4c1, Dctpp1, Arhgef39, Polr2m, Clec1a, Col3a1, Gm20695, Arhgap10, Armcx4, Ndufaf3, Ugt1a2,
Sqle, Apoh, Brca2, Cts7, Pdzd11, Arfgap2, Luc7l, Lcp1, Otud7b, Dlgap2, Ifna9, Aadacl2, Ncaph, Nalf1, Hes6, Trim40, Ccdc90b, Pgr, Gm17268, Arrb2, Rasgef1b, Mrpl21, Efr3a, Pias4, Celf1,
Sptssb, Gm11111, Cmya5, Pphln1, Caps2, Lamc2, Retreg1, Arhgap32, Ipo7, Ccm2, Tbx19, Spcs2, Glud1, Ttc9, Srp54a, Plppr4, Rxra, Atp6ap1l, Slx9, Siah2, Trim36, Ints2, Gmfg, Golga7, Qsox2,
Zdhhc2, Cd44, Dnajc5b, Nudt10, Ankrd44, Rps23, Slc12a7, Ptprk, Gramd4, Ak8, Calr, Rnase2a, Mtcl3, Smagp, Gucy1b1, Ap2s1, Zfp386, Ifitm5, Vmn2r81, Camkmt, Foxl2, P3h1, Sox17, Bmpr1b, Ppp1r3e,
Czib, Gsk3a, Scarb2, Snw1, Ppt2, Svip, Als2, Tatdn3, Duxbl1, Lipe, Btnl4, Or4c12, Cep126, Qtrt2, Rpl37a, Tent4a, Spred3, Elp2, Tnnt3, Hkdc1, Usf2, Spout1, Ttc39b, Rasgrf1, Ahcyl1,
Rhox13, Tubb4b, Or5d43, Rps6ka5, Epha6, Tipin, Spire1, Gm17545, Cntln, Mettl9, Idh3g, Iscu, Lrpap1, Kcmf1, Or4c101, Scaf1, Mindy4b-ps, Lhfpl6, Ifit1bl2, Exoc3l4, Gabrg3, C1d, Myh11, Maip1, Gpank1,
Grid2, Setd1b, Noct, Fbxl15, Or2z9, Mchr1, Gimap9, Spire2, Ssna1, Timm13, Fbll1, Hs3st3b1, Caskin2, Pcgf2, Adamts2, Or4f47, Cwc25, Nkx1-1, Or8k18, Radx, Tars1, Klhdc4, Ppm1g, Lrp12, Eif4h,
Klhdc10, Slc35e1, S100a1, Fam184a, Gm5084, Zfp809, Park7, Nsmaf, Gtpbp4, Wasf2, Fbxw24, Zkscan6, Pet100, Ugt1a10, Plk1, Rint1, Bmp5, Mfsd6l, Lyg2, Phlda1, Pcmtd1, Rex2, Drc8, Cetn3, Hebp2,
Frmd4b, Cd164l2, Slc44a5, Mafk, Enox1, Zfp282, Fam124b, Upf1, Ccdc22, Plekhm3, Slc28a2, Lemd2, Or8j3, Krtap4-24, Or2t46, Zc2hc1c, Matn2, Sorl1, 5730522E02Rik, Copb2, Rab7, Fat3, Slc51b, Myo9b, Klk1b26,
Or51f1, Fhip1b, Pde7a, Wasf1, Phgr1, Slc12a1, Cd248, Dynll2, A4galt, Irgm1, Lyzl6, Plch1, Iars2, Gc, Mt1, Pank4, Usp17lb, Wbp1, Dnal4, Tex13c3, Bach2, Letm2, Pitx3, 3110070M22Rik, Olfm2,
Slc60a2a, Tent5a, Mettl21a, Gm11232, Tmem243, Kcnj13, Bcat2, Hdhd3, Cfap221, Mrpl2, Gpr137c, Pbld1, Zfp616, Or5p6, Spats2l, Rtca, Ncstn, Crat, Zfp566, Slc4a3, Htra1, Oasl1, Eif5, Potefam1, Spink4,
Rbp1, Chrnb2, Vmn1r226, Retnlb, Golph3l, Adrb1, Tfap2d, Bfsp1, Grpel1, Pdzd7, Hs6st3, Arhgef16, Vamp2, Zmym6, Mgp, Cyp39a1, Slc39a7, Txlnb, Cd59a, Tshr, Optn, Chd4, Eps15, Psip1, Arpc1b,
Pnkp, Slfn1, Vsir, Ccnb1ip1, Ift122, Wnt5b, Hps6, Syndig1l, B2m, Lbh, 2310002L09Rik, AA474408, Tspan12, Ifi44, Prdm5, Ptcd2, Arhgef18, Srpk2, E2f7, Iqcg, Or7e165, Acss2, Pyroxd2, Cat, Rnf4,
Acot1, Dusp12, Lrrc28, Gmpr2, Mrap2, Or5bw2, Cant1, Ppm1a, Rbbp8nl, Itgb1bp1, Gstp2, Agxt2, Ube2f, Txnrd1, Hnrnph3, Lair1, Atpaf2, Epdr1, Tmem92, 2010109A12Rik, Tigar, Bcam, Gbp2, Snx10, Aunip,
Cmtm6, Akr1b1, Mfsd2b, Nt5e, Noxo1, Zfp760, Slc7a6, B020011L13Rik, Slc38a10, Csmd2, Sdr16c6, Vmn2r115, Fam227a, Gm10961, Mrpl11, Aaas, Ckap2, Tpk1, Klk11, Aebp2, Rxrb, Tchp, Mx1, Slc44a2, Sectm1b,
Pibf1, Gins2, Dis3l2, Lzts3, Xtbd1, Fundc1, Ppdpf, Gm4861, Fsd1l, Rps19, Bptf, Ect2, Hspb9, 3425401B19Rik, Tra2b, Zfhx4, Gfod2, Trpc1, Lrmda, Fcrl5, Tcf21, Zp3, Tafa5, Ccna1, Ddx50,
Irs1, Slc38a4, Slc25a30, Adh4, Per1, Samd8, Rbm3, Zmat3, Lrrc37, Nup210, Xcl1, Zfp568, Capn10, Grm1, Sertad1, Gcnt4, Ncoa2, E2f5, Vsig10, Slc40a1, Slc30a8, Nhlrc2, Lhx6, Pianp, Ap3m1,
Zfand3, Tmem109, Tesk1, St7l, Tbxas1, Skint11, Man1b1, Dctn1, Tpm2, Decr2, Serinc4, Vmn2r94, Kcng1, Oas1g, Mical3, Trnp1, Baz1a, Pdss2, Cnpy3, Tmem67, Defa21, Macrod2, Idh3a, Appl2, Cntfr,
Rpl15, Foxa2, Dennd4c, Zfp318, Agtr1a, Zfp219, F12, Pah, Rpl31, Clpb, Gpr135, Homer3, Rpl17, Rnf103, Gm5134, Trmt10a, Coxfa4, Or4a67, Ugt1a1, Loxl3, Prex1, Cdh19, Shisa5, Agbl1, Rpl35,
Eqtn, Gfm2, Samsn1, Clec4b2, Parva, Rnf34, Wdr95, Or2ah1, Jup, Atrnl1, Krtap6-3, Spic, Igkc, Pkd2, Sepsecs, Spata31f1a, Cyp2e1, Gstt4, Tes, Mrpl9, Copz2, Kxd1, Ccdc34, Crtap, Wdr18,
Zhx1, Vmn2r19, Lrrc58, Rasl11a, Gldc, Myo6, Map4k3, Fam217b, Mgst1, Klk13, Ddx19a, Adss1, Or3a1d, Nup50, Rhox7a, Gulp1, Cecr2, Rufy4, Syne2, Mturn, Atp10d, Efcab14, Ythdc1, Zfp414, Rasa2,
Gm20696, Zfp1004, Or1x2, Gnb1, Bche, Mmp19, Shmt2, Ccr10, Slc35d1, Rab4b, Or5b120, Mtcl2, Pcdh7, Mat2b, Fam98b, Glp1r, Rab8b, H2-D1, Defa26, Ppp2r5b, Tekt2, Pkn2, BC024139, Spata13, Zfp972,
Thoc2, Micall1, Cand2, Hycc1, Ikbkg, Pex14, Elk4, Abcc9, Dnah3, Osbpl1a, Nphp1, Paics, Rhbdd1, Uevld, Hpgd, Cd226, Gm14326, Mfap1a, Cop1, Commd1, Mt3, Smg5, Zfp825, Rpl36, Vmn2r17,
Cxcl12, Plppr5, Cux1, Gria4, Potefam3a, Ppfia1, Acap2, Prpsap2, Gjb3, Lyset, Prpf39, Slc66a3, Mrpl20, Tbrg4, Tmc4, Ptprb, Lyn, H2-Eb2, Rhbdd2, Abhd8, Svop, Eif4g3, Ccnc, Isl1, Plk2
